GO term: response to high light intensity
Species: Sus scrofa
Database: Gene Ontology annotations
Description: Any process that results in a change in state or activity of a cell or an organism (in terms of movement, secretion, enzyme production, gene expression, etc.) as a result of a high light intensity stimulus.
Identifier: GO:0009644
Parent terms: is a response to light intensity
Child terms with annotated genes: cellular response to high light intensity (1)
Aspect: biological process
Evidence codes: IEA electronic annotation

Genes annotated directly (1):
- SCN11A (sodium voltage-gated channel alpha subunit 11): involved in, IEA

Further genes annotated to more specific terms (1):
SLC24A4
